Phenotype: chemical compound accumulation: increased (ethanol | glutathione)
Species: Saccharomyces cerevisiae S288C
Database: Saccharomyces Genome Database phenotype annotations
Parent terms: is a chemical compound accumulation: increased

Genes whose perturbation gives this phenotype (1):
- FAR1 (cyclin-dependent protein serine/threonine kinase inhibiting protein FAR1): overexpression, classical genetics PMID:21964263
